# endoplasmic reticulum tubular network organization

Organism: Schizosaccharomyces pombe
Source: Gene Ontology annotations
Aspect: biological process
Evidence codes: EXP inferred from experiment; IBA biological aspect of ancestor; IEA electronic annotation

A process that is carried out at the cellular level which results in the assembly, arrangement of constituent parts, or disassembly of the endoplasmic reticulum (ER) tubular network. The ER tubular network is the ER part that that has membranes with high curvature in cross-section.

Genes annotated directly (3):
- rtn1 (reticulon Rtn1): involved in, EXP PMID:37553386
- lnp1 (protein lunapark): involved in, IEA; IBA
- tts1 (tetra-spanning protein 1): involved in, IBA

Further genes annotated to more specific terms (2):
hva22, yop1

Identifier: GO:0071786
Synonyms: endoplasmic reticulum tubular network organisation; ER tubular network organisation; ER tubular network organization
Parent terms: is a endoplasmic reticulum organization
Child terms with annotated genes: endoplasmic reticulum tubular network membrane organization (5)
